Organism: Homo sapiens
Source: Enrichr library Rummagene signatures
Set type: gene sets mined from supplementary tables of open-access papers
Resource: https://rummagene.com/

Labelled down (180):
AATF, ACTL6A, ARL2, ATL2, AURKA, AURKB, BCL11A, BCL2, BIRC5, BORA, BRCA2, BRIX1, BUB1B, BUD13, CACYBP, CCDC150, CCDC59, CCNA2, CDC20, CDC45, CDK1, CDK17, CENPA, CENPC, CENPE,
CENPW, CEP55, CEP57, CHAF1B, CHEK1, CIP2A, CKAP5, COQ3, COX17, CSE1L, DCPS, DEPDC1, DKC1, DPH6, DSCC1, DTL, DUT, ECT2, EXOSC2, EXOSC8, EXOSC9, FANCI, FASN, FBXO5, FDPS,
FEN1, FH, GAS2L3, GCSH, GEMIN2, GEMIN5, GINS1, GINS2, H2AX, H2BC18, HAUS1, HAUS4, HAUS8, HJURP, HMGB1, HMGCR, HMGCS1, HROB, HSD17B11, HSPD1, HSPE1, INCENP, KIF11, KIF15, KIF18A,
KIF20A, KIF23, KNL1, KNTC1, LIG3, LIN9, LRR1, LSM11, LSM2, MASTL, MCM2, MCM3, MCM4, MCM5, MCM6, MCM7, MCMBP, MED30, MIOS, MIS18BP1, MRPL3, MRPL39, MRPS2, MRPS26, MYB,
NAE1, NARS2, NCAPD2, NCAPG, NCAPH, NDC80, NOP16, NR2C2AP, NRF1, NSMCE4A, NUCLEOLIN, NUF2, NUP155, NUP54, NUP88, ORC1, ORC2, PCDH18, PDCD7, PFDN2, PLK1, PLK4, POLA1, POLE2, POLR1H,
PPP1R35, PRC1, PRIM1, RAB38, RACGAP1, RAD21, RAD51B, RAD54B, RANBP1, RBMX, RCC1, RFC3, RFC4, RFC5, RFK, RPA3, RTTN, RUMY1, RUMY2, RUMY3, RUMY4, SCD, SHMT2, SKA1, SKA3,
SMC2, SMC3, SMC4, SNRPD1, SNRPE, SNRPF, SPAG5, SPC24, SRSF7, SS18L2, SSRP1, SUV39H1, TACC3, TADA1, TEDC1, TEDC2, TLE3, TOP2A, TPX2, TRIP13, TTK, TUBE1, UBE2S, UQCRFS1, UQCRFS1P1,
USP28, VPS25, WDHD1, WEE1, ZWINT

Gene set: PMC6206098-41467 2018 6526 MOESM8 ESM.xlsx-SGs nonSGs 2X Down In The three-Unnamed 12
Study: PMC6206098
